DNA-directed RNA polymerase activity
Bos taurus, Gene Ontology annotations

Catalysis of the reaction: nucleoside triphosphate + RNA(n) = diphosphate + RNA(n+1). Utilizes a DNA template, i.e. the catalysis of DNA-template-directed extension of the 3'-end of an RNA strand by one nucleotide at a time. Can initiate a chain 'de novo'.

Identifier: GO:0003899
Parent terms: is a 5'-3' RNA polymerase activity
Aspect: molecular function
Evidence codes: IBA biological aspect of ancestor; IDA direct assay; IEA electronic annotation; ISS sequence or structural similarity

Genes annotated directly (6):
- A0A3Q1LVV9: contributes to, IBA
- CRCP (CGRP receptor component): enables, ISS
- POLR2A (RNA polymerase II subunit A): enables, IDA PMID:26789250; IEA
- POLR2B (RNA polymerase II subunit B): enables, IDA PMID:26789250; IEA
- POLRMT (RNA polymerase mitochondrial): enables, IEA; IBA
- PRIMPOL (primase and DNA directed polymerase): enables, IEA; ISS; IBA

Genes annotated directly: enables, IEA | contributes to, IBA (4):
- POLR1H (RNA polymerase I subunit H)
- POLR2E (RNA polymerase II, I and III subunit E)
- POLR2F (RNA polymerase II, I and III subunit F)
- POLR2J (RNA polymerase II subunit J)

Genes annotated directly: contributes to, IBA | enables, IEA (11):
A0A3Q1LYQ0 POLR1A POLR1C POLR1D POLR2C POLR2H POLR2I POLR2K POLR2L POLR3A POLR3K

Genes annotated directly: enables, IEA (5):
- A0AAF6ZNZ9
- POLR1B (RNA polymerase I subunit B)
- POLR3B (RNA polymerase III subunit B)
- POLR3H (RNA polymerase III subunit H)
- PRIM1 (DNA primase subunit 1)
